intermediate stratum of r10Lim
Mus musculus, Enrichr library Allen Brain Atlas

Set type: genes expressed above or below the brain average in a brain structure
Resource: http://www.brain-map.org/

Up-regulated or higher (301):
Aaas, Aanat, Abhd11, Adamdec1, Adcy10, Adgrf1, Adm, Agbl1, Agtr1a, Aif1, Aldh1a2, Amn, Angptl6, Ankrd33, Ankrd60, Apoa5, Apol6, Aqp9, Armcx5, Asb11, Asb6, Aspn, Tat, Atg14, Atp2c2,
Bace2, Bcl7b, Bpifa3, Brd8, Brdt, C11ORF73, C16ORF58, C20ORF195, C21ORF91, C7ORF31, C9ORF173, Calcb, Capn3, Caskin2, Casp8ap2, Cby3, Ccdc68, Cd22, Cd46, Cdc42bpb, Cdca4, Cdh3, Cdkn2b, Cenpi, Cenpp,
Cep57, Cgn, Chrna10, Clcnka, Cldn16, Clhc1, Cln8, CMTM2, Cmtm3, Cndp1, Col2a1, Coq3, Cr1l, Cradd, Creb3l1, Crispld2, Crlf2, Crppa, Ctf1, Cth, Ctsw, Cyp26b1, Dennd2c, Depdc7, Dlx2,
Dmwd, Dnai7, Dock8, Dok4, Dut, Dynlt2b, E4f1, Ebf1, Edem1, Efcab7, Efna3, Eif5, Elf4, Eras, ERVFRD-1, Etv3, F11, F2rl2, Fam170a, Fam170b, Fanca, Fgf20, Fktn, Folr2, Foxd3,
Frs3, Gabra2, Gbp6, Gemin5, Gfus, Ggn, Ghrh, Glt1d1, Gmfb, Gpr108, Gpr157, Gpx5, H3c8, Hao1, Hars1, Hes2, Hlx, Hmgcll1, Hoxa2, Hoxb6, Hoxc6, Hscb, Ift54, Iho1, Ikzf1,
Il12rb1, Il15ra, Il17f, Il21, Ing1, Ing5, Irf9, Itpr3, Jag2, Kbtbd3, Kcna7, Kcnip1, Kcp, Kdm5d, KIAA1919, Klc2, Klhl15, Klhl24, Klk12, Krt35, Lcn10, Letmd1, Lipt2, LOC101928991, Lrrc34,
Lrriq4, Lsp1, Lvrn, Ly75, Lzic, MAGEA11, Map4k5, Mat1a, Mbd3l1, Mc4r, Med8, Metrnl, Mettl14, Mlxipl, Mos, Mospd3, Mpz, Mpzl3, Mrpl19, Mrpl39, Mthfd2, Mtor, Myb, Myo1f, Nat1,
Nfam1, Nrf1, Nfe2l2, Nkiras2, Nmral1, Nmu, Nod2, Myc, Nr1h3, Nudt15, Olfm4, Oprk1, Ostc, Otog, P2rx3, Pam16, Pank2, Paqr3, Pax7, Pax9, Pcdhb2, Pdlim2, Pex11b, Phkg1, Pikfyve,
Pinx1, Pkd1l3, Pknox1, Plcd4, Plk3, Pms2, Pnck, Podnl1, Ppef1, Prlhr, Prrx2, Prss21, Prss42, Prss56, Ptpn18, Ptprt, Rara, Rarres1, Rasef, Rassf7, Rgs19, Rgsl1, Rin2, Rpia, Rsad2,
Scarb1, Sema4a, Sema4c, SERPINA3, Setbp1, Sh2d4a, Sit1, Slc11a2, Slc12a7, Slc12a8, Slc16a10, Slc16a4, Slc18a3, Slc22a15, Slc39a14, Slc4a8, Slc5a1, Slc6a16, Slc7a13, Spo11, Sprr1a, Srprb, St8sia4, Stat1, Stx11,
Suv39h2, Szt2, Taf13, Tapbp, Tas1r3, Tbc1d5, Tbx15, Tbx21, Tcfl5, Tekt4, Tfec, Tgfb1i1, Tgm4, Tiprl, Tjp3, Tmc4, Tnfsf14, Tnni1, Tnni3, Tprkb, Tsc22d4, Tshb, Ttc34, Tulp4, Tyms,
Unc93a, Usp51, Vars2, Vil1, Vrtn, Vsig10l, Vsnl1, Vsx2, Wdr31, Wdr81, Wee2, Wnt1, Wnt10b, Wnt16, Wnt2b, Wnt4, Wnt8b, Xkr9, Ywhaz, Zbtb35, Zbtb7c, Zfp24, Zfp511, Zfp654, ZNF251,
ZNF502

Down-regulated or lower (300):
Acad10, Acad8, Acox1, Acyp1, Adipoq, Adnp2, Agxt, Ahsa1, Alcam, Aldh3a2, Aldh6a1, Ankrd23, Api5, Apip, Arhgef5, Arid4a, Arih2, Armcx2, Armcx3, Atad1, Atg13, Atp6v0d1, Atp6v1f, Awat2, Batf3,
Bbs9, Birc7, Btbd6, C11ORF30, C11ORF84, C17ORF98, C2ORF70, C7ORF25, Ca13, Cabp5, Casq2, Cbx7, Ccdc125, Ccdc28a, Ccnj, Ccnl1, Cd207, Cd300e, Cd53, Cd69, Cdc23, Cdc42ep2, Cdca3, Cenpm, Chac2,
Chd3, Chrac1, Cilk1, Ckap5, Cldn19, Clp1, Cmklr2, Cnot10, Cnot6l, Commd3, Cpox, Cpxm2, Crebbp, Creg1, Csf1r, Ctsa, Ctsc, Ctsf, Cybb, Dcaf12, Dcaf13, Ddb2, Ddo, Ddx31, Derl2,
Dhrs7b, Dhx8, Dnajc10, Dnajc4, Dolpp1, Dscam, Dvl1, Ect2, Edn2, Eef1g, Efcab5, Enox1, Erlec1, Exosc10, Ext2, FAHD2B, Fam20b, Farp2, Fblim1, Fbxl14, Fermt1, Fermt2, Fkbp1a, Flad1, Flcn,
Fmo1, Fuca1, Gamt, Gapvd1, Gdpd4, Gemin6, Galt, Glb1l2, Glt6d1, Gnl2, Gpx8, Gucy2f, H13, Hacl2, Hpdl, Il4, Ilk, Inha, Itpripl2, Jph2, Kdm5b, KIAA0355, Klf15, Klhl31, Lactb2,
Lamc2, Lancl3, Lbh, LOC730159, Lrp1, Lrp6, Lrpap1, Lrrn3, Ly6g5b, Ly86, Macroh2a1, Map4k1, Marveld3, Mast3, Matn4, Mau2, Mcfd2, Mcrip1, Med27, Megf6, Mesp1, Mettl16, Mfng, Mgat4c, Mlycd,
Mmadhc, Mrpl2, Mrps16, Mrps27, Mta1, Mycbpap, Myl6b, Nab1, Nadsyn1, Nagpa, Ncln, Ncoa3, Ndel1, Ndufaf3, Nectin2, Nhlh2, Nipal2, Nme7, Nono, Nos2, Npepps, Nt5c2, Nt5dc2, Nucks1, Nudc,
Or4d6, Otud4, Oxnad1, Parp12, Pcdhga3, PCDHGB3, Pcdhgc3, Pdcd5, Pdx1, Pdzd4, Pdzrn4, Pex7, Pkm, Plpp5, Pmm2, Pnp, Poldip3, Pon2, Ppat, Ppil3, Ppil4, Ppp1r42, Ppp4r4, Prkrip1, Prr12,
Prr15, Psmg3, Ptges2, Ptprn2, R3hdm2, Rab24, Rac3, Rad9b, Rarg, Rcbtb1, Rdh5, Rfwd3, Rnase1, Rnasek, Rpl11, Rpl22, Rpl28, Rps21, Rps3, Rrp7a, RSPH3, Sack1c, Samd5, Sdhc, Selenom,
Setx, Sfswap, Sh3bp2, Sh3rf2, Sidt2, Slc16a13, Slc26a11, Slc35e4, Slc66a1, Slc66a2, Slc6a3, Slc75a1, Smarcd1, Smc1b, Snrnp70, Sox9, Spam1, Spata2, Spats2, Spcs1, Spef1, Srsf11, Sspn, St18, St6gal2,
Stat6, Stk16, Sulf2, Suz12, Syde2, Sys1, Tab3, Tagap, Tapbpl, Tbc1d13, Tdg, Tecpr1, Tmbim6, Tmeff2, Tmem129, Tmem164, Tmem245, Tnfrsf17, Togaram2, Tram1, Trappc9, Trim17, Trim6, Trp53rkb, Trpt1,
Tsnax, Ttc23l, Ttc24, Tubgcp5, Tusc3, Tyrobp, Ube2h, Ubp1, Unc45a, Upk3a, Usp4, Utp23, Whr1, Wnt3a, Xpc, Zbtb8b, Zc3h10, Zeb1, Zfand6, Zfp280d, Zfp551, Zfp647, ZNF606, ZNF644, ZNF717
